Organism: Homo sapiens
Source: miEAA, GO Annotations indirect mature (part 1 of 2)

microRNAs (1977):
hsa-miR-4781-3p, hsa-miR-767-5p, hsa-miR-4664-5p, hsa-miR-6855-5p, hsa-miR-3663-5p, hsa-miR-4438, hsa-miR-371b-5p, hsa-miR-4538, hsa-miR-374a-5p, hsa-miR-5589-3p, hsa-miR-1470, hsa-miR-4697-5p, hsa-miR-451b, hsa-miR-545-3p, hsa-miR-6502-5p, hsa-miR-429, hsa-miR-520e-3p, hsa-miR-324-3p, hsa-miR-561-5p, hsa-miR-6783-3p, hsa-miR-4789-3p, hsa-miR-507, hsa-miR-4760-3p, hsa-miR-1343-3p, hsa-miR-551b-5p,
hsa-miR-100-5p, hsa-miR-4676-5p, hsa-miR-532-3p, hsa-miR-449b-3p, hsa-miR-556-3p, hsa-miR-6514-3p, hsa-miR-106a-3p, hsa-miR-3617-5p, hsa-miR-326, hsa-miR-450a-1-3p, hsa-miR-5089-5p, hsa-miR-185-5p, hsa-miR-3120-3p, hsa-miR-525-5p, hsa-miR-4266, hsa-miR-574-3p, hsa-miR-501-5p, hsa-miR-3074-5p, hsa-miR-4524b-5p, hsa-miR-3194-3p, hsa-miR-449a, hsa-miR-3150b-3p, hsa-miR-558, hsa-miR-4758-5p, hsa-miR-888-5p,
hsa-miR-643, hsa-miR-4651, hsa-miR-6835-5p, hsa-miR-4451, hsa-miR-4795-5p, hsa-miR-548aj-5p, hsa-miR-3146, hsa-miR-1247-3p, hsa-miR-15a-3p, hsa-miR-488-3p, hsa-miR-4502, hsa-miR-323b-3p, hsa-let-7a-3p, hsa-miR-4770, hsa-miR-513c-5p, hsa-miR-4499, hsa-miR-9500, hsa-miR-4778-3p, hsa-miR-193a-5p, hsa-miR-30a-5p, hsa-miR-147a, hsa-miR-8055, hsa-miR-4305, hsa-miR-4478, hsa-miR-584-5p,
hsa-miR-760, hsa-miR-3190-5p, hsa-miR-4667-5p, hsa-miR-6778-3p, hsa-miR-425-5p, hsa-miR-939-3p, hsa-miR-4753-3p, hsa-miR-4455, hsa-miR-518f-3p, hsa-miR-125b-2-3p, hsa-miR-4690-3p, hsa-miR-4271, hsa-miR-10a-5p, hsa-miR-548a-5p, hsa-miR-548av-5p, hsa-miR-374c-5p, hsa-miR-3190-3p, hsa-miR-499a-5p, hsa-miR-3909, hsa-miR-4473, hsa-miR-6514-5p, hsa-miR-134-3p, hsa-miR-4692, hsa-miR-6771-3p, hsa-miR-19b-3p,
hsa-miR-510-5p, hsa-miR-7162-3p, hsa-miR-6849-3p, hsa-miR-3159, hsa-miR-4298, hsa-miR-30c-1-3p, hsa-miR-4259, hsa-miR-4524a-5p, hsa-miR-600, hsa-miR-769-5p, hsa-miR-3671, hsa-miR-1587, hsa-miR-5187-3p, hsa-miR-877-3p, hsa-miR-6129, hsa-miR-6786-3p, hsa-miR-2114-3p, hsa-miR-1276, hsa-miR-148a-5p, hsa-miR-4437, hsa-miR-4642, hsa-miR-4273, hsa-miR-675-5p, hsa-miR-182-5p, hsa-miR-3174,
hsa-miR-3166, hsa-miR-548d-3p, hsa-miR-944, hsa-miR-6775-5p, hsa-miR-548g-3p, hsa-miR-377-3p, hsa-miR-6855-3p, hsa-miR-302c-5p, hsa-miR-8060, hsa-miR-6794-5p, hsa-miR-3713, hsa-miR-548ax, hsa-miR-6720-3p, hsa-miR-3976, hsa-miR-3973, hsa-miR-452-5p, hsa-miR-4729, hsa-miR-619-5p, hsa-miR-520b-3p, hsa-miR-3195, hsa-miR-6083, hsa-miR-6090, hsa-miR-4662a-5p, hsa-miR-550a-3p, hsa-miR-4443,
hsa-miR-7851-3p, hsa-let-7f-5p, hsa-miR-6502-3p, hsa-miR-548e-5p, hsa-miR-34c-3p, hsa-miR-4677-3p, hsa-miR-511-3p, hsa-miR-7113-5p, hsa-miR-4652-5p, hsa-miR-6741-3p, hsa-miR-4803, hsa-miR-6752-3p, hsa-miR-593-3p, hsa-miR-3614-5p, hsa-miR-196a-3p, hsa-miR-744-5p, hsa-miR-889-3p, hsa-miR-6819-5p, hsa-miR-6761-5p, hsa-miR-6788-5p, hsa-miR-877-5p, hsa-miR-34b-5p, hsa-miR-5583-5p, hsa-miR-2276-3p, hsa-miR-4634,
hsa-miR-3646, hsa-miR-4324, hsa-miR-4704-3p, hsa-miR-4465, hsa-miR-4689, hsa-miR-6754-5p, hsa-miR-4740-5p, hsa-miR-133a-3p, hsa-miR-527, hsa-miR-6780a-3p, hsa-miR-1207-5p, hsa-miR-208a-5p, hsa-miR-6885-5p, hsa-miR-4318, hsa-miR-4725-3p, hsa-miR-425-3p, hsa-miR-6749-3p, hsa-miR-191-3p, hsa-miR-96-5p, hsa-miR-487b-3p, hsa-miR-1301-5p, hsa-miR-297, hsa-miR-4639-3p, hsa-miR-4742-3p, hsa-miR-510-3p,
hsa-miR-1227-3p, hsa-miR-203a-5p, hsa-miR-10b-5p, hsa-miR-888-3p, hsa-miR-5090, hsa-miR-548ar-3p, hsa-miR-520f-3p, hsa-miR-767-3p, hsa-miR-593-5p, hsa-miR-1289, hsa-miR-197-5p, hsa-miR-4661-3p, hsa-miR-4468, hsa-miR-379-3p, hsa-miR-4445-3p, hsa-miR-3910, hsa-miR-889-5p, hsa-miR-3173-3p, hsa-miR-4504, hsa-miR-4799-5p, hsa-miR-4775, hsa-miR-513c-3p, hsa-miR-3167, hsa-miR-4269, hsa-miR-574-5p,
hsa-miR-518d-3p, hsa-miR-4738-3p, hsa-miR-3116, hsa-miR-6737-5p, hsa-miR-548ah-3p, hsa-miR-5703, hsa-miR-2276-5p, hsa-miR-4679, hsa-miR-1825, hsa-miR-4780, hsa-miR-5587-5p, hsa-miR-183-3p, hsa-miR-4691-3p, hsa-miR-4686, hsa-miR-6884-5p, hsa-miR-376a-2-5p, hsa-miR-22-5p, hsa-miR-3689a-5p, hsa-miR-6852-3p, hsa-miR-6769b-5p, hsa-miR-301b-5p, hsa-miR-6813-5p, hsa-miR-6864-3p, hsa-miR-5001-5p, hsa-miR-1911-3p,
hsa-miR-3674, hsa-miR-509-5p, hsa-miR-497-3p, hsa-miR-6750-5p, hsa-miR-4640-3p, hsa-miR-6797-5p, hsa-miR-16-1-3p, hsa-miR-6887-3p, hsa-miR-658, hsa-miR-503-5p, hsa-miR-410-3p, hsa-miR-3191-5p, hsa-miR-1227-5p, hsa-miR-2277-3p, hsa-miR-6839-5p, hsa-miR-4279, hsa-miR-548ak, hsa-miR-6739-5p, hsa-miR-6733-5p, hsa-miR-4492, hsa-miR-4723-3p, hsa-miR-526b-3p, hsa-miR-6744-5p, hsa-miR-200c-3p, hsa-miR-4476,
hsa-miR-3064-3p, hsa-miR-6818-3p, hsa-miR-4420, hsa-miR-6875-3p, hsa-miR-4761-5p, hsa-miR-3617-3p, hsa-miR-502-3p, hsa-miR-29b-2-5p, hsa-miR-3935, hsa-miR-5582-5p, hsa-miR-200a-3p, hsa-miR-1976, hsa-miR-4518, hsa-miR-598-3p, hsa-miR-3125, hsa-miR-548p, hsa-miR-6888-3p, hsa-miR-4660, hsa-miR-136-5p, hsa-miR-6808-5p, hsa-miR-4429, hsa-miR-486-3p, hsa-miR-552-5p, hsa-miR-583, hsa-miR-4670-3p,
hsa-miR-4286, hsa-miR-4282, hsa-miR-7844-5p, hsa-miR-6815-3p, hsa-miR-661, hsa-miR-3192-3p, hsa-miR-631, hsa-miR-130b-5p, hsa-miR-4294, hsa-miR-4731-5p, hsa-miR-765, hsa-miR-1271-5p, hsa-miR-575, hsa-miR-4522, hsa-miR-4463, hsa-miR-362-3p, hsa-miR-3160-3p, hsa-miR-6130, hsa-miR-4707-3p, hsa-miR-3529-5p, hsa-miR-6771-5p, hsa-miR-548al, hsa-miR-7111-3p, hsa-miR-520c-3p, hsa-miR-4723-5p,
hsa-miR-6829-5p, hsa-miR-374c-3p, hsa-miR-6793-3p, hsa-miR-711, hsa-miR-296-3p, hsa-miR-4724-5p, hsa-miR-6509-3p, hsa-miR-4746-3p, hsa-miR-6753-3p, hsa-miR-4531, hsa-miR-325, hsa-miR-3064-5p, hsa-miR-580-5p, hsa-miR-6797-3p, hsa-miR-6715b-5p, hsa-miR-548ac, hsa-miR-5571-5p, hsa-miR-5581-3p, hsa-miR-623, hsa-miR-6078, hsa-miR-3168, hsa-miR-4521, hsa-miR-4776-5p, hsa-miR-515-5p, hsa-miR-206,
hsa-miR-541-5p, hsa-miR-629-5p, hsa-miR-4283, hsa-miR-9-3p, hsa-miR-651-5p, hsa-miR-556-5p, hsa-miR-3198, hsa-miR-6817-5p, hsa-miR-3117-5p, hsa-miR-6791-3p, hsa-miR-548ay-3p, hsa-miR-5683, hsa-miR-4328, hsa-miR-6742-3p, hsa-miR-4278, hsa-miR-143-3p, hsa-miR-3178, hsa-miR-6811-3p, hsa-miR-4724-3p, hsa-miR-548aq-5p, hsa-miR-7159-5p, hsa-miR-4530, hsa-miR-23a-3p, hsa-miR-4435, hsa-miR-129-5p,
hsa-miR-501-3p, hsa-miR-6753-5p, hsa-miR-6510-5p, hsa-miR-6892-3p, hsa-miR-514b-3p, hsa-miR-6513-5p, hsa-miR-34a-5p, hsa-miR-5011-5p, hsa-miR-372-5p, hsa-miR-3127-3p, hsa-miR-3613-3p, hsa-miR-4714-3p, hsa-miR-4748, hsa-miR-1271-3p, hsa-miR-93-5p, hsa-miR-642a-3p, hsa-miR-552-3p, hsa-miR-4703-5p, hsa-miR-4685-5p, hsa-miR-6507-5p, hsa-miR-4445-5p, hsa-miR-6825-5p, hsa-miR-4740-3p, hsa-miR-6760-5p, hsa-miR-3664-5p,
hsa-miR-508-5p, hsa-miR-4713-3p, hsa-miR-4708-5p, hsa-miR-1229-5p, hsa-miR-3942-3p, hsa-miR-6747-5p, hsa-miR-495-3p, hsa-miR-624-5p, hsa-miR-6802-3p, hsa-miR-520d-5p, hsa-miR-548ad-5p, hsa-miR-4666b, hsa-miR-98-5p, hsa-miR-8071, hsa-miR-3619-5p, hsa-miR-4709-3p, hsa-miR-1237-5p, hsa-miR-3136-3p, hsa-miR-542-3p, hsa-miR-375-3p, hsa-miR-5682, hsa-miR-627-3p, hsa-miR-567, hsa-miR-144-5p, hsa-miR-7156-5p,
hsa-miR-885-5p, hsa-miR-10b-3p, hsa-miR-6880-5p, hsa-miR-6729-3p, hsa-miR-432-5p, hsa-miR-5590-3p, hsa-miR-519e-3p, hsa-miR-3663-3p, hsa-miR-382-5p, hsa-miR-128-3p, hsa-miR-887-5p, hsa-miR-493-3p, hsa-miR-6835-3p, hsa-miR-6784-3p, hsa-miR-105-5p, hsa-miR-6892-5p, hsa-miR-5196-5p, hsa-miR-6798-5p, hsa-miR-512-3p, hsa-miR-2115-5p, hsa-miR-6833-5p, hsa-miR-6808-3p, hsa-miR-216b-3p, hsa-miR-18b-5p, hsa-miR-620,
hsa-miR-323a-5p, hsa-miR-4526, hsa-miR-107, hsa-miR-5571-3p, hsa-miR-6777-5p, hsa-miR-3137, hsa-miR-548ap-5p, hsa-miR-5582-3p, hsa-miR-6859-3p, hsa-miR-7843-3p, hsa-miR-5584-3p, hsa-miR-938, hsa-miR-4674, hsa-miR-6880-3p, hsa-miR-412-3p, hsa-miR-4739, hsa-miR-18a-5p, hsa-miR-3200-3p, hsa-miR-3074-3p, hsa-miR-610, hsa-miR-2355-3p, hsa-miR-519a-3p, hsa-miR-203b-3p, hsa-miR-6821-3p, hsa-miR-4426,
hsa-miR-3678-3p, hsa-miR-6873-5p, hsa-miR-4633-3p, hsa-let-7d-5p, hsa-miR-214-5p, hsa-miR-4506, hsa-miR-338-5p, hsa-miR-5010-5p, hsa-miR-494-5p, hsa-miR-6816-5p, hsa-miR-224-5p, hsa-miR-1256, hsa-miR-596, hsa-miR-4308, hsa-miR-4736, hsa-miR-5698, hsa-miR-3191-3p, hsa-miR-122-5p, hsa-miR-24-3p, hsa-miR-1248, hsa-miR-6730-3p, hsa-miR-4487, hsa-miR-1234-3p, hsa-miR-423-3p, hsa-miR-367-3p,
hsa-miR-3689a-3p, hsa-miR-6719-3p, hsa-miR-505-5p, hsa-miR-4254, hsa-miR-4263, hsa-miR-485-5p, hsa-miR-935, hsa-miR-548aj-3p, hsa-miR-4470, hsa-miR-6842-3p, hsa-miR-4704-5p, hsa-miR-6845-3p, hsa-miR-4712-5p, hsa-miR-141-5p, hsa-miR-6773-5p, hsa-miR-543, hsa-miR-4421, hsa-miR-4650-3p, hsa-miR-1304-3p, hsa-miR-548ag, hsa-miR-490-5p, hsa-miR-320d, hsa-miR-6824-5p, hsa-miR-1228-3p, hsa-miR-1343-5p,
hsa-miR-6809-5p, hsa-miR-548y, hsa-miR-3189-5p, hsa-miR-1295b-5p, hsa-miR-6853-5p, hsa-miR-548b-5p, hsa-miR-17-3p, hsa-let-7c-5p, hsa-miR-1278, hsa-miR-454-5p, hsa-miR-3197, hsa-miR-5010-3p, hsa-miR-3162-3p, hsa-miR-6792-3p, hsa-miR-194-3p, hsa-miR-1915-3p, hsa-miR-200a-5p, hsa-miR-4732-5p, hsa-miR-185-3p, hsa-miR-8082, hsa-miR-33b-3p, hsa-miR-1912-3p, hsa-miR-6748-3p, hsa-miR-6804-3p, hsa-miR-20a-5p,
hsa-miR-4787-5p, hsa-miR-518a-5p, hsa-miR-4789-5p, hsa-miR-6891-5p, hsa-miR-15b-5p, hsa-miR-16-2-3p, hsa-miR-675-3p, hsa-miR-548t-3p, hsa-miR-500a-5p, hsa-miR-6505-3p, hsa-miR-6764-5p, hsa-miR-3156-3p, hsa-miR-196b-5p, hsa-miR-6849-5p, hsa-miR-487a-3p, hsa-miR-4786-3p, hsa-miR-6799-5p, hsa-miR-3619-3p, hsa-miR-6751-3p, hsa-miR-433-3p, hsa-miR-219a-5p, hsa-miR-342-5p, hsa-miR-1305, hsa-miR-6857-5p, hsa-miR-4666a-3p,
hsa-miR-3974, hsa-miR-4495, hsa-miR-4537, hsa-miR-518b, hsa-miR-6809-3p, hsa-miR-122b-3p, hsa-miR-761, hsa-miR-1252-5p, hsa-miR-3943, hsa-miR-6743-5p, hsa-miR-421, hsa-miR-208b-5p, hsa-miR-4649-3p, hsa-miR-6500-5p, hsa-miR-7849-3p, hsa-miR-8080, hsa-miR-4753-5p, hsa-miR-671-5p, hsa-miR-363-3p, hsa-miR-3679-3p, hsa-miR-548at-5p, hsa-miR-6893-5p, hsa-miR-3689e, hsa-miR-525-3p, hsa-let-7a-5p,
hsa-miR-5192, hsa-miR-770-5p, hsa-miR-499b-3p, hsa-miR-6836-5p, hsa-miR-4713-5p, hsa-miR-2116-3p, hsa-miR-6796-3p, hsa-miR-8073, hsa-miR-382-3p, hsa-miR-1178-3p, hsa-miR-6881-3p, hsa-miR-3681-3p, hsa-miR-1323, hsa-miR-4325, hsa-miR-4677-5p, hsa-let-7g-3p, hsa-miR-34a-3p, hsa-miR-6734-3p, hsa-miR-1302, hsa-miR-524-5p, hsa-miR-151a-5p, hsa-miR-3670, hsa-miR-199b-5p, hsa-miR-942-5p, hsa-miR-4728-5p,
hsa-miR-7108-5p, hsa-miR-6883-5p, hsa-miR-139-5p, hsa-miR-3170, hsa-miR-638, hsa-miR-548x-3p, hsa-miR-141-3p, hsa-miR-4533, hsa-miR-6876-3p, hsa-miR-654-5p, hsa-miR-301b-3p, hsa-miR-3923, hsa-miR-4742-5p, hsa-miR-4719, hsa-miR-7-5p, hsa-miR-541-3p, hsa-miR-6165, hsa-miR-3165, hsa-miR-1538, hsa-miR-653-3p, hsa-miR-2681-5p, hsa-miR-302a-3p, hsa-miR-4255, hsa-miR-676-5p, hsa-miR-3682-3p,
hsa-miR-545-5p, hsa-miR-1295b-3p, hsa-miR-885-3p, hsa-miR-5586-3p, hsa-miR-4790-3p, hsa-miR-3916, hsa-miR-6828-5p, hsa-miR-379-5p, hsa-miR-4797-5p, hsa-miR-6805-5p, hsa-miR-5681a, hsa-miR-330-5p, hsa-miR-33a-3p, hsa-miR-6507-3p, hsa-miR-6858-5p, hsa-miR-3686, hsa-miR-548aq-3p, hsa-miR-5006-3p, hsa-miR-1281, hsa-miR-208a-3p, hsa-miR-4671-3p, hsa-miR-216a-3p, hsa-miR-1184, hsa-miR-27b-3p, hsa-miR-6802-5p,
hsa-miR-6869-5p, hsa-miR-6837-3p, hsa-miR-1909-3p, hsa-miR-670-5p, hsa-miR-3913-3p, hsa-miR-3199, hsa-miR-513a-3p, hsa-miR-548ae-3p, hsa-miR-656-5p, hsa-miR-6504-3p, hsa-miR-20b-5p, hsa-miR-21-5p, hsa-miR-515-3p, hsa-miR-329-5p, hsa-miR-4446-5p, hsa-miR-320b, hsa-miR-103a-2-5p, hsa-miR-3942-5p, hsa-miR-4667-3p, hsa-miR-571, hsa-miR-3937, hsa-miR-6830-5p, hsa-miR-6827-3p, hsa-miR-204-5p, hsa-miR-6766-5p,
hsa-miR-3161, hsa-miR-758-3p, hsa-miR-34c-5p, hsa-miR-146a-5p, hsa-miR-3620-3p, hsa-miR-3180, hsa-miR-5008-5p, hsa-miR-4519, hsa-miR-1251-3p, hsa-miR-1914-3p, hsa-miR-4802-5p, hsa-miR-511-5p, hsa-miR-25-5p, hsa-miR-2467-3p, hsa-miR-31-5p, hsa-miR-4756-3p, hsa-miR-664a-5p, hsa-miR-633, hsa-miR-3133, hsa-miR-651-3p, hsa-miR-495-5p, hsa-miR-514b-5p, hsa-miR-653-5p, hsa-miR-3180-5p, hsa-miR-20b-3p,
hsa-miR-153-3p, hsa-miR-1185-1-3p, hsa-miR-337-3p, hsa-miR-4662b, hsa-miR-1200, hsa-miR-216a-5p, hsa-miR-153-5p, hsa-miR-4458, hsa-miR-3145-3p, hsa-miR-218-1-3p, hsa-miR-3126-3p, hsa-miR-5697, hsa-miR-1908-5p, hsa-miR-4650-5p, hsa-miR-582-3p, hsa-miR-568, hsa-miR-3151-3p, hsa-miR-5690, hsa-miR-1294, hsa-miR-3123, hsa-miR-329-3p, hsa-miR-6853-3p, hsa-miR-1250-3p, hsa-miR-371a-5p, hsa-miR-548h-3p,
hsa-miR-6846-3p, hsa-miR-586, hsa-miR-7112-5p, hsa-miR-126-3p, hsa-miR-6515-5p, hsa-miR-4722-5p, hsa-miR-5191, hsa-miR-6501-3p, hsa-miR-561-3p, hsa-miR-374b-3p, hsa-miR-6806-5p, hsa-miR-520d-3p, hsa-miR-335-3p, hsa-miR-5585-3p, hsa-miR-6511b-5p, hsa-miR-6746-5p, hsa-miR-3689f, hsa-miR-924, hsa-miR-4693-5p, hsa-miR-520g-5p, hsa-let-7b-3p, hsa-miR-27a-3p, hsa-miR-5591-5p, hsa-miR-548am-5p, hsa-miR-6755-5p,
hsa-miR-23b-3p, hsa-miR-513b-3p, hsa-miR-6715a-3p, hsa-miR-92a-2-5p, hsa-miR-5009-3p, hsa-miR-205-3p, hsa-miR-5196-3p, hsa-let-7g-5p, hsa-miR-6729-5p, hsa-miR-6505-5p, hsa-miR-3065-5p, hsa-miR-941, hsa-miR-655-3p, hsa-miR-6847-5p, hsa-miR-7162-5p, hsa-miR-4659a-3p, hsa-miR-640, hsa-miR-6763-5p, hsa-miR-3609, hsa-miR-143-5p, hsa-miR-654-3p, hsa-miR-6500-3p, hsa-miR-7847-3p, hsa-miR-3664-3p, hsa-miR-939-5p,
hsa-miR-4260, hsa-miR-2110, hsa-miR-891a-3p, hsa-miR-186-5p, hsa-miR-6758-3p, hsa-miR-6772-3p, hsa-miR-5588-3p, hsa-miR-99b-3p, hsa-miR-101-5p, hsa-miR-450a-5p, hsa-miR-6737-3p, hsa-miR-2682-3p, hsa-miR-6781-3p, hsa-miR-7-2-3p, hsa-miR-8078, hsa-miR-6873-3p, hsa-miR-345-3p, hsa-miR-6890-3p, hsa-miR-212-3p, hsa-miR-588, hsa-miR-142-3p, hsa-miR-554, hsa-miR-6778-5p, hsa-miR-135b-3p, hsa-miR-4275,
hsa-miR-8057, hsa-miR-1185-2-3p, hsa-miR-3929, hsa-miR-5000-5p, hsa-miR-4768-5p, hsa-miR-6882-3p, hsa-miR-4474-5p, hsa-miR-302d-3p, hsa-miR-3911, hsa-miR-548as-3p, hsa-miR-4265, hsa-miR-5685, hsa-miR-665, hsa-miR-942-3p, hsa-miR-4422, hsa-miR-550b-2-5p, hsa-miR-372-3p, hsa-miR-4277, hsa-miR-1237-3p, hsa-miR-6722-3p, hsa-miR-181b-2-3p, hsa-miR-4755-5p, hsa-miR-1224-3p, hsa-miR-6865-5p, hsa-miR-1266-5p,
hsa-miR-624-3p, hsa-miR-1205, hsa-miR-6823-5p, hsa-miR-873-5p, hsa-miR-6131, hsa-miR-4474-3p, hsa-miR-3119, hsa-miR-6810-5p, hsa-miR-4428, hsa-miR-4525, hsa-miR-6780b-3p, hsa-miR-140-3p, hsa-miR-635, hsa-miR-4649-5p, hsa-miR-135a-5p, hsa-miR-873-3p, hsa-miR-30d-3p, hsa-miR-548j-5p, hsa-miR-4262, hsa-miR-4309, hsa-miR-548az-5p, hsa-miR-190b-5p, hsa-miR-548a-3p, hsa-miR-4797-3p, hsa-miR-2355-5p,
hsa-miR-4633-5p, hsa-miR-4312, hsa-miR-7855-5p, hsa-miR-196a-5p, hsa-miR-4678, hsa-miR-6511b-3p, hsa-miR-548o-5p, hsa-miR-550a-3-5p, hsa-miR-548at-3p, hsa-miR-6777-3p, hsa-miR-4716-3p, hsa-miR-92b-3p, hsa-miR-8086, hsa-miR-106b-3p, hsa-miR-505-3p, hsa-miR-6783-5p, hsa-miR-548c-5p, hsa-miR-8062, hsa-miR-6516-5p, hsa-miR-17-5p, hsa-miR-2392, hsa-miR-449b-5p, hsa-miR-1260a, hsa-miR-6759-3p, hsa-miR-520a-3p,
hsa-miR-4517, hsa-miR-6874-5p, hsa-miR-381-3p, hsa-miR-3128, hsa-miR-509-3-5p, hsa-miR-1285-3p, hsa-miR-3120-5p, hsa-miR-194-5p, hsa-miR-6865-3p, hsa-miR-518c-3p, hsa-miR-3157-5p, hsa-miR-5092, hsa-let-7i-5p, hsa-miR-6862-3p, hsa-miR-6821-5p, hsa-miR-4448, hsa-miR-410-5p, hsa-miR-7152-5p, hsa-miR-4323, hsa-miR-4295, hsa-miR-6721-5p, hsa-miR-6080, hsa-miR-6732-5p, hsa-miR-1249-5p, hsa-miR-384,
hsa-miR-99b-5p, hsa-miR-1290, hsa-miR-4728-3p, hsa-miR-2467-5p, hsa-miR-8068, hsa-miR-6874-3p, hsa-miR-25-3p, hsa-miR-5699-3p, hsa-miR-5190, hsa-miR-5003-3p, hsa-miR-4709-5p, hsa-miR-328-5p, hsa-miR-3187-3p, hsa-miR-3135a, hsa-miR-518a-3p, hsa-miR-4284, hsa-miR-7854-3p, hsa-miR-548j-3p, hsa-miR-363-5p, hsa-let-7f-2-3p, hsa-miR-4764-3p, hsa-miR-33a-5p, hsa-miR-6795-3p, hsa-miR-4509, hsa-miR-31-3p,
hsa-miR-6734-5p, hsa-miR-7155-5p, hsa-miR-4501, hsa-miR-3152-3p, hsa-miR-650, hsa-miR-19a-3p, hsa-miR-30b-5p, hsa-miR-6504-5p, hsa-let-7c-3p, hsa-miR-4700-5p, hsa-miR-15b-3p, hsa-miR-500b-3p, hsa-miR-3132, hsa-miR-6800-5p, hsa-miR-6509-5p, hsa-miR-193b-5p, hsa-miR-3158-5p, hsa-miR-1277-5p, hsa-miR-1238-5p, hsa-miR-494-3p, hsa-miR-3134, hsa-miR-6744-3p, hsa-miR-3919, hsa-miR-6886-5p, hsa-miR-128-2-5p,
hsa-miR-1228-5p, hsa-miR-1255a, hsa-miR-4705, hsa-miR-1273h-3p, hsa-miR-4643, hsa-miR-376c-3p, hsa-miR-140-5p, hsa-miR-28-5p, hsa-miR-532-5p, hsa-miR-3139, hsa-miR-591, hsa-miR-6817-3p, hsa-miR-3127-5p, hsa-miR-508-3p, hsa-miR-5189-5p, hsa-miR-4268, hsa-miR-6762-3p, hsa-miR-222-5p, hsa-miR-4321, hsa-miR-6769a-5p, hsa-miR-557, hsa-miR-3124-3p, hsa-miR-26b-5p, hsa-miR-4683, hsa-miR-3148

microRNA set: protein ubiquitination (GO:0016567)
